GO term: thiamine metabolic process
Species: Candidozyma auris
Database: Gene Ontology annotations
Description: The chemical reactions and pathways involving thiamine (vitamin B1), a water soluble vitamin present in fresh vegetables and meats, especially liver.
Identifier: GO:0006772
Synonyms: thiamin metabolic process; thiamin metabolism; thiamine metabolism; vitamin B1 metabolic process; vitamin B1 metabolism
Parent terms: is a primary alcohol metabolic process; is a thiamine-containing compound metabolic process
Child terms with annotated genes: thiamine biosynthetic process (4)
Aspect: biological process
Evidence codes: IEA electronic annotation

Genes annotated directly (2):
- B9J08_000668: acts upstream of or within, IEA
- CJI97_000669: acts upstream of or within, IEA

Further genes annotated to more specific terms (4):
B9J08_004450, B9J08_001489, CJI97_004350, CJI97_001401
